microRNA set: GCUAUGC
Species: Gallus gallus
Database: miEAA, miRBase Seed family mature

microRNAs (1):
- gga-miR-31-3p
